SOX2 20726797 ChIP-Seq SW620 Human
Homo sapiens, Enrichr library ChEA 2022

Study: PMID:20726797
Set type: target genes near binding peaks of a transcription factor in ChIP experiments
Resource: https://maayanlab.cloud/chea3/

Genes (1931):
NINJ2, HSD11B2, SACS, PLEKHA6, IGSF3, APEX2, PREX1, PURB, PARP4, CDC42SE2, TFF3, ZNF26, FZD6, MMEL1, RNMT, TRAM2, TSPAN31, AP1M2, PIAS3, USP11, SPAG7, FAM89A, MYO5A, MON1B, MAOA,
GABRP, CASP4, THSD4, TMEM54, MYCBP2, CITED1, KRT17, MID1, MMD, SATB1, CRMP1, CEP72, F11R, NFIA, PPP2R2C, TLR4, MRPL38, ST3GAL5, DUSP23, LAMA3, NPNT, NADK, ITGB5, UPF2, UPK3B,
KATNAL1, DPYSL3, CHRAC1, BMPR2, SEMA4B, PRDX4, SLC30A7, TMBIM1, TLE4, CHST11, GBP3, SLC25A14, PIK3CD, ACACA, SEC24D, WDFY2, SYTL2, ELAVL2, PDXK, SLC44A2, MTIF3, YTHDF3, GPR160, CHST4, RTN3,
ESPL1, BRPF3, NMNAT3, FEZ2, SCRN2, DDAH1, RASA4, KALRN, WWOX, TCP1, F5, PARP2, MYO5B, NIP7, RPL37, POLR1E, BRF2, TPD52L1, PRTFDC1, LPXN, ELK3, DEPDC7, TBC1D1, SEC14L4, SERTAD2,
CXCL1, GAB2, UTRN, PRKCH, TNFRSF21, ZFP90, MTUS1, UGT1A8, RABEP1, HSD17B1, DLX1, MAP3K8, SLC7A1, ZNF488, HSPA1A, IRX2, HP, ZNF331, LZIC, MTSS1, P2RY2, TBC1D17, TCEAL8, EIF4EBP1, CCDC66,
SYPL1, TMF1, CDCA2, DUSP5, STK38L, CGNL1, INTS10, SKIL, ARMCX6, IFITM1, TATDN1, MCM8, GABBR1, ANKRD22, TAGLN2, DEGS2, FJX1, ITPKA, TMPRSS4, MLLT6, TGFB1I1, ERICH1, ISG15, MRPL13, BAMBI,
TMPRSS3, RTN4R, PPARD, RASA1, FDFT1, NHSL3, FAM3C, DNTTIP1, SF3A3, SEMA4G, PIGA, LOXL3, DST, ADAM17, SPA17, MCTP1, TSPAN14, HLCS, KBTBD11, FIBCD1, USP18, ACTN4, PKIA, IL23A, MMP7,
TUBE1, DLG4, DDX17, ATF3, MGMT, CDKAL1, ZDHHC2, SERTAD1, P4HA2, ST6GAL1, ITGA3, MSRB3, RAD54B, RFC4, CXCL6, WWP1, ACAT1, ENO3, RHOU, DSC2, UBE2D3, TMC5, RPL23, RAB40B, PHYHIPL,
RFWD3, MARVELD1, TMEM154, ANKRD10, GOLGA8A, VASP, FARP2, EHF, AP2B1, CBFB, MXRA7, PPARG, KCTD1, GDA, CKB, SCHIP1, EPHB2, PAQR5, GLG1, RND3, TYW2, USP54, BSG, PITRM1, TLE1,
CDC23, ERCC1, ZNF468, SESN2, NR1H3, OBSL1, PCCA, ROBO1, OXCT1, TFB1M, GALE, DGCR2, CSRP2, CCL14, ATF7IP, BLCAP, LRP8, ZNF567, TSPAN12, TBC1D5, LOXL2, ITGAV, IRF1, NAP1L5, RUNX2,
SORBS1, METAP1, PGBD1, CTSL, PTPRN2, PHF13, CDKL5, TLCD1, PEX11A, LRRC57, RPS6KA2, TMCC1, CHD2, ALDH1A3, CTSH, PRMT7, FAM3A, PARVB, CLOCK, DPP7, FBXO17, CDS1, HDLBP, POLD4, MOSPD1,
SPAG16, HLA-DQB1, EVL, CCDC77, BATF, NDUFA8, MCFD2, STC2, HERPUD2, GABARAPL1, SFXN3, GRTP1, SCG2, NT5DC1, LONRF1, FKBP11, EXT1, PAX6, KLK10, SLC35D3, TGOLN2, HSPA4L, SCO1, PDZK1IP1, ABCC5,
BOK, SACK1A, GULP1, CXCL3, ZNF430, HACE1, FBXO32, PCYT1B, USP12, GK, ALDH1A1, DAB2IP, RGL2, MYB, OTUD1, CCNE2, HMMR, MTMR10, DCBLD2, LATS2, RRAGD, ZNF185, CPEB2, TTC7B, MLLT11,
CD109, SLC17A5, SEC22C, MT1G, BLVRB, OAS3, WWTR1, SLC6A8, IRF6, MYL6B, SETDB2, PDLIM4, ASPHD1, SCRN3, TTC8, IL1R2, MBIP, CAPG, PRKCE, KRAS, ARHGEF4, RBP1, APOL1, HSD3B1, CD44,
DENND2D, SLC43A3, FNTA, CRIM1, MUC20, EPN3, RAB11A, TTL, SLC27A5, SIAE, TMEM92, ETV1, METAP2, ARG2, STYK1, SCNN1A, PTPRZ1, HDDC2, LCP1, DEFB1, XCL1, AADAT, QPCT, GLS2, DTX4,
CDADC1, CST7, CD82, SLC1A1, GLS, UPF3B, ZNF529, TMEM62, NAV1, PITX2, TERF2IP, CDC42BPA, RNF141, DBNDD2, WDR72, CRIP1, SACK1H, IFIT1, PROS1, MT2A, STX8, SOSTDC1, ADAM10, ELOVL5, BTNL9,
ABHD10, FKBP1B, ADCY7, PRPS2, ELP3, AGR2, SLC41A2, JAG1, VRK2, STAT3, MLF1, CUL4A, AP1S2, ZNFX1, TMEM45A, RAD51C, PRKAR1B, JPH1, VIPR1, DNASE2, SLC7A2, HBEGF, NR5A2, CLDN4, ABLIM3,
ASNS, LBH, FRMD4B, MTHFD1L, ZNF292, PTER, GTF2H2, STK17B, ZNF232, UGT1A6, TBX3, CBX2, ASB9, PCSK6, NKD1, BCAS1, ZNF239, SLC10A3, RAB3D, CNOT7, PPM1A, DNAJB14, VSIG1, BSPRY, PIK3R1,
POLR1D, BSCL2, TTC17, ETS2, BNIP3L, PRSS23, PSAT1, CLEC2D, LAT, CFB, LYN, TCEA2, NRGN, TRPM2, SLC38A5, PNPLA3, TANC2, PLOD2, TCEAL4, LY75, IL15RA, KRR1, TRAF4, DYRK3, MYLK,
NNMT, CDON, ADARB1, CBR1, FLRT3, TGFBR3, ERF, PTK2, ATP6V1A, PLK2, TM4SF4, PADI1, TMEFF1, RIOK2, HOXA2, GNG12, NDFIP1, NEK1, RWDD1, RDH13, BMP2, UBL4A, SNCG, CSNK2A2, PODXL,
FGFR1, SH3KBP1, PDE4D, GGH, DGKH, SAT2, BTG1, RASSF6, FAM3D, FZD7, TERF2, CDYL, CDR2, PLXNA3, ABCG2, RPUSD4, SLC7A7, RGMA, MAP4K4, HSF2, SAP30, SNX1, TMEM87A, HMGA2, KLF2,
MAP3K1, TNFRSF12A, PLXNB2, NUCB2, HOXC13, PITPNC1, SNX9, DVL2, ARHGEF3, PSMD11, LETM2, CDC14B, CAP2, HEY1, LGR4, FGFR2, VWA1, HTATIP2, GRPEL2, ACOT9, PYGB, IQGAP2, TPST2, AMZ2, CYB5D1,
EIF4E2, BGN, ZNF33B, ANTXR2, APOBEC3C, RPUSD3, FOXC1, VRK3, DIAPH1, GNS, HAS2, ARNT2, SLC11A2, NKAP, PRDM11, ATP2A2, TUBB2B, IL6ST, EGR3, CFAP184, PPFIBP2, SPDEF, STON2, AP1S3, CMAS,
PTGS1, CFDP1, NHS, WRN, HES6, NEDD1, ZNF559, IDS, RHBDL2, ADRA2A, MAP1B, RAPGEF5, PFKFB4, RHEB, TM6SF1, DUSP14, APOC1, BAG4, TNFAIP2, SPTLC2, NAPA, MYEF2, GBE1, LCN2, PFN2,
ATP6AP2, ATF7IP2, PEG10, ZNF618, CAPN12, ZNF587, MNAT1, KCTD12, DAPP1, KIF21B, ATP2A3, SERINC5, ASAH1, MUC13, FARP1, ZNF586, NUP62, KRT20, CARHSP1, MAGEA6, LEPR, GAPDHS, TEAD3, HOMER3, PIR,
FBXL16, ASPH, NAT1, AURKB, TCN1, HSPA1B, PPP1R3D, SERTAD3, MET, TRIB1, PRDM1, PHF20L1, DDIT3, ACVR1, FOXL2, KRT6A, PCMTD2, SHPRH, EEIG2, ZNF573, ARHGEF10, TRIM29, PDLIM1, FGD5, SERPINI1,
KRTAP2-1, MBP, ZNF420, SMURF1, SPRR1B, EN2, RHEBL1, AK5, TRPV2, ARL14, PDK4, NEBL, RAB25, ZNF274, LGR6, OVOL1, HDAC4, CYP1B1, TSHZ1, GDPD1, SEMA3F, CYBRD1, ZNF512, PAQR3, EIF2S1,
NRN1, ZNF91, LRRC34, DNAJC12, CALB1, SMARCA1, ALPK3, RFFL, KCNK1, PRKCA, CLIC3, G6PD, UXS1, R3HCC1, XRN2, CRIP2, LHX6, STMN3, PDGFA, SLC7A8, MYEOV, KRTCAP3, ASH2L, SLC28A3, PDE4A,
ZC3HAV1, TCEAL1, BCL6, RASSF3, PLEKHG1, EMP3, PLCXD2, CEACAM1, TMED3, RAPGEF4, ABCB1, ZBTB7C, MAGEA3, KLK11, SEC22A, PI3, NOXO1, GAS6, MNS1, RNF170, EPPK1, SPINT2, FAM111A, TPST1, OPA1,
LNX2, MSLN, DCUN1D4, LGALS1, OGG1, TXNL4B, SEMA3A, CSNK1E, ST14, SIX1, COL8A1, PAK6, DYNC1LI1, TUBB6, GDI1, DHRS3, FZD3, GLCE, EREG, TPP2, TM7SF2, PDGFC, IER5, DNM1, SLC22A15,
ZNF395, TFPI, NR3C1, WDHD1, OGT, MGAT4B, DDX19A, NME3, CFH, PROCR, METTL3, UBE2L6, KLK6, GLRX, TMEM45B, WASF3, CSTB, FAIM, ZNF207, CASP6, STARD10, MANEA, MLPH, TRPS1, PSENEN,
TBC1D4, GPX2, CNIH3, FGF3, COL6A1, RHBDF1, CDKN2B, EPAS1, CALD1, SNX10, LGALS8, GALNT3, TTK, SLC16A9, SNX5, KLRC4, OPN3, IVNS1ABP, LSR, RUNX3, E2F8, FRK, MLLT3, TRIB3, MYT1,
HPGD, POLB, TRAF5, SDC1, GALNT6, STK39, SMAD7, HOXA5, ATP2B1, BTC, CBX6, FOXF2, ZNF551, APOC2, UCP2, SH3BP5, LEPROTL1, PORCN, RNF157, XK, UACA, ZNF572, CNN3, OAT, DGAT1,
HOXC10, ABCG1, KCNQ1, GNAS, HTRA1, ARFGEF1, SNX25, PPCS, GLUL, PLXNA2, PTPN13, PELP1, TGM2, TBC1D9, TSC22D2, KLHL5, CLCC1, SOCS6, COBLL1, PLCL2, ZC3H12A, PTK6, GAP43, HNMT, SGPP2,
TSPAN6, PLAC8, APCDD1, CNKSR3, MAGEA12, SHH, CASP7, SLITRK6, COL17A1, MSI2, AKAP13, RBMX2, FZD10, CST6, VNN1, ACAD11, SLC43A1, SESN3, GPC4, ASPSCR1, AP3M2, IRS1, SERPINB3, ACSL5, AKAP11,
MICB, ANTXR1, ACOXL, RAB31, FBXO30, TRIM34, RASEF, LEF1, SH3TC2, SEC24B, TSEN34, AAK1, FOXA2, IFT38, FRMD4A, RAB7B, ATP9A, SEMA4F, BTG2, NFIB, GPX7, PANX1, NES, IFRD1, PHGDH,
FANK1, MT1H, PPP3CA, GALNT4, PSAP, CAV1, ITGB8, ITPR2, CGGBP1, NDEL1, IFIT2, CEACAM6, PPIL4, SLC39A14, DNAJC5, IER5L, ADA, DHRS9, PKIG, UBE2H, ALAD, NPTN, TNIK, PRSS1, MAN2A2,
GRN, NFATC2IP, IFI27, RBP4, NRIP1, ST3GAL1, TJP2, CCDC92, HSPD1, SMARCA2, ANKRD50, RNF135, BMP5, SF3B3, GBP2, AHR, AADAC, PRSS8, QKI, NUP93, CHST13, PHF10, GPRASP2, RGL1, PSTPIP2,
CCNE1, PDF, PAPSS2, RARA, SORBS2, PLLP, SERPINB5, RAP2A, MAML3, RXRA, HSPA12A, MAL2, PARP9, NMI, TFDP1, NANOS1, CDKN2C, DDIT4, ALKBH6, DIP2C, EFNA4, SP110, MND1, ASCL2, ALDH3A2,
INPP4B, TIGD2, PBX3, TSR1, TNFSF10, SLC16A5, PTPRO, PDCD6, LEMD1, EGLN2, MYO1C, RGS2, LRRFIP1, FNDC3B, KCNMB4, SMPD3, PDIA3, CHAC1, MIB1, DOCK4, ETNK1, TIMP2, NPHP3, HS3ST1, DNAJC18,
VSIG2, LIX1L, CYB5A, TNS4, TNS3, LUC7L, WASF1, SLC12A2, ASF1A, PFAS, LRG1, TNFRSF19, SLC7A5, SEMA4D, PCM1, TFCP2L1, XPR1, SEMA3C, PRPF8, PYGL, CYP3A5, TFAM, ACSS1, SPRR3, IL1RN,
RIPK3, MAP2K6, NPEPPS, THBS1, TMOD3, SRC, RAB9A, ATP11C, AKR1B10, SPAG4, ZFP36, TMCO4, TEAD2, TSPAN8, GNE, DYRK2, STARD13, GOLGA7, NR0B2, CPNE8, NFATC3, EPDR1, PCSK9, LARS2, CDKN1C,
IFNGR1, ERBB2, FOXA1, RNF139, ATF5, TTC9, SQLE, CTPS2, BEX2, MT1F, CSNK1D, GRHL2, PTPRB, GALNS, SLC44A1, TRIP6, B4GALT6, WNT3, CHMP2A, DOCK11, SNAPC1, ELL3, CHN2, CTSZ, ATAD2,
APOBEC3B, UGCG, PARG, TNFRSF1B, HSD17B2, ZHX1, MYLIP, ISL2, PPARA, TAB3, SMPDL3B, PARD3, PDP2, UST, MID1IP1, MYOM3, PLXNA1, GNG2, UBL3, EIF2S3, CCDC51, ZNF174, ARHGAP23, ABHD12, VIM,
RBKS, WDR59, GPX3, GRHL1, ISL1, NTN4, PDCD4, MKRN2, TMEM65, CTTNBP2NL, SLC38A2, COL16A1, JDP2, HOXB9, TSPAN3, ZNF565, TRIM31, ACSL1, CHMP7, SCARB2, TCF3, SERINC2, IGF1R, VLDLR, NSUN4,
RGS3, SULF2, PRIM1, F2R, AIG1, TBC1D3, TIAM1, SGCE, CLDN11, CCDC82, NEDD9, PRF1, PYCARD, CTSD, MME, SMARCE1, CYB5D2, TGDS, KIF15, CAMK1, TPPP, TRIM36, CCDC69, COMT, SLC2A4RG,
UBR1, CEBPD, GNB2, MYADM, FOLR1, KCNE3, SP5, TRIB2, CA12, EML4, AKT1S1, IL27RA, HOXA7, RABAC1, SMAD5, DLGAP1, ZNF302, AGTPBP1, SAMD9, AKAP12, AQP5, PACSIN3, TM7SF3, MYO10, METRNL,
SLC37A1, EGFR, PVR, SLC18A2, TMEM139, ADAT1, ZFP1, ZNF697, ZBED2, ABCC3, ASB4, CHMP4B, TMED8, RARRES1, NRIP3, RIMBP2, SCEL, PROM1, BMP4, YPEL2, ASH1L, BCR, MBNL2, SLC16A6, CA13,
ELMO3, GNB5, TFEB, SLC39A6, ZNF552, RAB11FIP4, SIPA1L3, VAMP3, TNKS, USP13, SSH3, FNDC3A, RNASEL, GUF1, IFI44, IL20RA, KIAA0586, NEIL2, TREX1, ZNF19, ANXA13, LOC93622, ZNF22, STX5, ATP10B,
CNOT12, TRNT1, LNX1, PAN3, MYH10, EPS8L2, NMUR2, PARD6B, STAP2, SMYD3, ACADSB, KIF14, ARL6IP5, LGALS4, TRAK1, SOCS2, SPINK1, GADD45B, PADI2, GNA15, F8A1, UGT8, GATA6, IL15, QDPR,
COBL, MYO1B, ATP2B4, DDX19B, NT5E, CBX4, PCMT1, NUDT4, FBXL2, CLDN2, BRCC3, BIK, ZNF211, SCML1, STAT6, GDF11, INHBE, VSNL1, FBP1, ELF3, KCMF1, PGRMC2, SIM2, PON3, PIGV,
APOL6, GATA2, ADAMTS18, CRYL1, ARAF, PLEKHO1, NBPF3, FADS1, ICMT, TNFAIP8, TAGLN, GALNT5, ZNF124, MAOB, OAS1, CAMK2N1, ANXA5, MGLL, ABLIM1, ARSJ, MANSC1, CHURC1, CLIC5, PHACTR2, ALKBH8,
TACSTD2, RALGPS2, GJB2, CRABP2, ARID3A, RECQL, GJB3, RSL1D1, KCTD6, RASSF5, ZCCHC2, SH3YL1, EPB41L1, NME7, FOXD1, ZFP36L2, LMO2, KLHL15, TBC1D16, CENPF, CD99, CHN1, VDAC3, ST3GAL4, RAB3IP,
OASL, B3GALNT1, CTSB, NBPF4, CLTA, PLAGL1, LMO4, EPHB6, EXOSC6, FBLN1, COL9A3, CD55, TSNARE1, CYP3A7, CD14, RAB15, F13A1, CNDP2, WNT10A, LMCD1, BIRC5, CEP170, ILDR1, ZBTB10, ETV5,
LXN, TAF9B, RIN3, GAB1, MAGED2, EHD2, C1QBP, EPHB4, IQGAP1, ALOX5, SPATA7, CLN6, ITPR3, FABP5, FUCA1, LIPG, SOAT1, IRF7, TMC4, MYO6, TGFB2, NHSL1, BRWD1, DIXDC1, FAM50A,
SH3BGRL3, LIMA1, INPP5F, DCP1B, SOX2, LRP4, FRY, CD24, RHOQ, SCD5, EPHA1, BRD7, HSPA5, SULT2B1, ISOC2, KISS1R, SNAI2, GDAP1, B4GALT1, PROX1, LY6E, TMEM51, STEAP1, FYN, TFPT,
KCTD15, PIP5K1B, RPGR, TIMP4, NUP88, LYZ, SMOC2, NEK6, ADSL, LMNA, CORO2A, RANBP10, RAB11FIP1, FAM24B, FN1, CALB2, TEAD4, SLC2A3, RNF20, NRBP2, ZP3, ANKIB1, PRMT5, GALNT12, ANKH,
ANXA10, TCTA, SLC23A3, RAB27B, MFNG, ANXA9, LRP10, NETO2, PSMB9, WDR35, GCLM, ICAM2, SPRY2, S100A3, TIMM22, CBLC, RPAIN, TEF, NNT, SNAPC5, GPT2, ARL5B, SLC45A4, LTV1, SLC25A4,
SERPINF1, LAPTM5, ARHGAP18, EDN1, NAV2, RAP1GAP, SOX8, HDAC9, SLC40A1, GATA3, CLDN1, MSX1, OSBPL1A, PIK3AP1, FUT2, CGN, TESC, TRIM16, CDC42EP5, CALML4, CDC42EP4, PLSCR1, LITAF, PEX11B, GALNT10,
UPP1, DGKQ, RNASE4, STEAP2, PLCG1, DDX28, PIGK, RALB, SACK1B, SLC44A4, KIAA1586, ARSD, ETV6, PHF14, IGF2BP1, VAMP1, BIVM, NME4, CDH13, IFI6, AXL, TMEM141, NPDC1, SLC7A6OS, HEG1,
WASL, RNF183, ASL, PLAU, CLDN7, MVP, KDELR2, ITGA5, FKBP7, FRMD6, CRNKL1, CXCL16, TAPBP, FSCN1, LCK, GNPDA2, HOXB3, PALLD, USP31, CRYBB2, SMAD3, TRAPPC6A, RUNX1, TRPV6, LARP6,
MEIS2, TRIM32, NPW, ZNRF2, CACHD1, FBXO31, CFTR, CREB3L1, KRT7, HLA-E, MORC4, GEMIN7, CCL20, GPR37, BAIAP2L2, ENC1, PMAIP1, HINT3, SDCBP2, ATP1B1, ARID5B, SSBP2, ROR1, LAPTM4A, AHNAK,
PKP4, ZNF182, CLIC4, SLC67A1, CLMN, FHOD3, SEMA4C, ENAH, PARP12, TACC1, IRAK1, SPON2, IFI35, TMT1A, SMTN, RAD52, SLC25A1, ZNF264, HAS3, GYS1, ALDH5A1, SPINK5, PLEKHG6, MYL5, HBP1,
ATP6AP1, OPA3, WT1, ZNF589, CLDN3, RAD21, CACNA2D4, TSPAN1, PTPRF, KLF12, HUS1, TUSC1, WWC2, FMNL2, TMEM47, NKX3-1, CCDC25, ESAM, ELOVL1, ELL2, TRAK2, PARP14, AKR1B1, G0S2, JUN,
MMRN2, PBK, QPRT, PCGF6, NFIL3, PAPOLA, ZNF530, MYBBP1A, GOLT1A, IGFBP2, GIPC2, S100A2, FAM91A1, EPM2AIP1, TANK, SLC16A4, S100A14, EPB41L2, GAL, CUEDC1, HIPK2, MED31, PDK1, JUP, P2RX5,
CCDC34, ACOT2, SPINT1, DEPDC1B, TNFRSF10B, SERF1A, CCNB1IP1, PHC3, L1CAM, SLFN5, PHLDA1, CDC42EP2, FHL1, CTSS, AGPAT5, DERL1, ELOVL7, NMB, FCHO2, ANXA4, ITM2C, MPHOSPH6, CLASP2, AGRN, NHERF1,
SPRR1A, SERPINE1, FAM3B, SETD7, PELO, HOXA13, PPA2, RAD50, C4BPB, EPS8L1, VANGL1, SERGEF, DPYD, WNT11, PHLDB2, MKX, BIN3, SPPL2A, PHF6, RBM20, TMED5, NEK2, VIL1, PREPL, FMR1,
ZNF548, KRT13, SYT1, IQCE, FGFR1OP2, HEPH, PELI1, GAS2L1, HSPA2, DUSP4, FAS, GPR137B, BST2, IFT56, ZC3H8, MYH14, RNASET2, DAPK1, SHANK2, GPRC5A, TCFL5, PPP1R2, CCRL2, VPS13A, DYRK4,
TMEM125, NSDHL, THYN1, FGFR3, STEAP4, LETMD1, BTG3, BMP2K, REG4, NGFR, TJP3, TH, RLN2, HHEX, WDFY3, KLHL3, TPM2, SLC26A2, STS, GNA14, ETS1, SHMT2, FAM43A, SOCS5, DNASE1L1,
LOXL4, LYSMD2, BAIAP2L1, GOPC, CHFR, PSPH, GLIS2, IL22RA1, FUT8, GZMB, TRAPPC2, CDC50B, MLKL, IL17D, PDK3, POPDC3, TRPM4, TRIM4, LACTB2, GCNT3, CAB39L, GRB14, AQP3, FGFBP1, PRKD2,
RABGAP1L, EMILIN2, RNF43, ANKRD37, SS18L1, DCTN6, TMBIM4, TMEM107, CTBS, S100P, NR2F2, CSPG5, SRR, PTGS2, EPHA4, PHACTR3, SIGIRR, ZNF550, TFF1, ZFP30, BCAR3, TPCN2, INHBB, FANCD2, TJP1,
PRSS3, SBK1, SERAC1, PPID, AFF1, APOH, NUDT13, GTF2I, SIPA1L2, MALL, PLAUR, SERPINA1, WDR4, MYH7B, PCK2, AREG, CYP2J2, ZNRF1, CARD6, HCCS, MAPKAPK3, ZNF654, SQSTM1, PRRG4, FGF18,
USP47, CEP57, RAB30, DCP2, SDCBP, ACSM3, LYAR, DSP, DNAJB9, PLS3, PPIC, NOTUM, SRI, ZXDB, LIMS2, USP25, UGT1A10, HNF4G, ALDH3B1, IRAK1BP1, ERRFI1, ATP6V1B2, CYB5B, XCL2, BMP7,
KIAA1549, RNF32, PTPRH, ELF2, GNG4, TBC1D2, POF1B, HKDC1, IL17RD, CETN2, NRP2, CFLAR, PXK, NID1, OSBPL5, STXBP6, MFAP2, SYNE2, MX1, RPS23, CD59, DBN1, FKBP14, LSP1, UROD,
CLEC3A, GSN, GFRA3, STMN1, WFDC2, DNAJC6, EME2, CPVL, TIMM44, CA2, MGST2, PLA2G4A, SH3BP2, CHORDC1, PDIA6, SLC16A10, FAM110C, MT1X, ZNF655, DPP4, MCPH1, COL4A2, SUPV3L1, LRRC1, PRKACB,
FXYD6, UBE2E2, PDLIM5, ARHGAP27, DNAJA4, THSD1, GALNT14, PROM2, DTX3L, AQR, ZNF134, KITLG, PAPSS1, ARHGDIB, NFKBIZ, GADD45A, SSPN, AMT, DHRS2, REN, SMAD6, FAHD2A, PDE4DIP, MRPL52, ARMCX3,
BLMH, MICAL2, PRCP, PPL, ZNF367, MCC, SERPINB8, ATM, RPL5, WWC1, CABLES1, CD163L1, PTHLH, COQ10A, NOB1, KBTBD7, ID2, FBXO3, ZNF273, NDUFA3, SIPA1L1, BCAP31, ATF4, SCN5A, RRAS,
SGK2, GPR87, BRI3, CHST5, CAMK2D, DAB2
